# positive regulation of protein localization to medial cortical node

Organism: Schizosaccharomyces pombe
Source: Gene Ontology annotations
Aspect: biological process
Evidence codes: EXP inferred from experiment

Any process that activates or increases the frequency, rate or extent of protein localization to a medial cortical node.

Genes annotated directly (1):
- cdr2 (serine/threonine protein kinase Cdr2): involved in, EXP PMID:29514920

Identifier: GO:0120047
Parent terms: is a positive regulation of protein localization to medial cortex; is a regulation of protein localization to medial cortical node
Regulates: positively regulates protein localization to medial cortical node
